# oxo-acid-lyase activity

Organism: Canis lupus familiaris
Source: Gene Ontology annotations
Aspect: molecular function
Evidence codes: IEA electronic annotation

Catalysis of the cleavage of a C-C bond by other means than by hydrolysis or oxidation, of a 3-hydroxy acid.

Genes annotated directly (2):
- HMGCL (3-hydroxy-3-methylglutaryl-CoA lyase): enables, IEA
- HMGCLL1 (3-hydroxy-3-methylglutaryl-CoA lyase like 1): enables, IEA

Further genes annotated to more specific terms (4):
CLYBL, HOGA1, LOC479708, NPL

Identifier: GO:0016833
Synonyms: oxo-acid lyase activity; oxoacid lyase activity
Parent terms: is a carbon-carbon lyase activity
Child terms with annotated genes: hydroxymethylglutaryl-CoA lyase activity (2); (R,S)-4-hydroxy-2-oxoglutarate aldolase activity (1); N-acetylneuraminate lyase activity (1); (S)-citramalyl-CoA lyase activity (1); tRNA-4-demethylwyosine synthase activity (1)
